intraciliary transport particle B
Mus musculus, Gene Ontology annotations

The larger subcomplex of the intraciliary transport particle; characterized complexes have molecular weights around 550 kDa.

Identifier: GO:0030992
Synonyms: intraflagellar transport complex B; intraflagellar transport particle B
Parent terms: is a protein-containing complex; part of intraciliary transport particle
Aspect: cellular component
Evidence codes: IBA biological aspect of ancestor; IDA direct assay; IEA electronic annotation; ISO sequence orthology; ISS sequence or structural similarity; TAS traceable author statement

Genes annotated directly (20):
- Ift172 (intraflagellar transport 172): part of, IDA PMID:23055941; IDA PMID:24596149; IDA PMID:25443296; IBA; 2 more
- Ift20 (intraflagellar transport 20): part of, IDA (part of retina) PMID:12821668; IDA (part of metanephros) PMID:12821668; IDA (part of testis) PMID:12821668; IDA PMID:16775004; 5 more
- Ift22 (intraflagellar transport 22): part of, IDA PMID:19253336; IDA PMID:24596149; IDA PMID:25443296; IEA; 1 more
- Ift25 (intraflagellar transport 25): part of, IDA PMID:19253336; TAS PMID:22595669; IDA PMID:24596149; IEA; 2 more
- Ift27 (intraflagellar transport 27): part of, IDA PMID:19253336; IDA PMID:23055941; IDA PMID:23810713; IDA PMID:24596149; 3 more
- Ift38 (intraflagellar transport 38): part of, IDA PMID:19253336; IBA; IEA; ISO
- Ift46 (intraflagellar transport 46): part of, IDA PMID:17312020; IDA PMID:19253336; IDA PMID:24596149; IDA PMID:25443296; 3 more
- Ift52 (intraflagellar transport 52): part of, IDA (part of retina) PMID:12821668; IDA (part of metanephros) PMID:12821668; IDA (part of testis) PMID:12821668; IDA PMID:19253336; 6 more
- Ift54 (intraflagellar transport 54): part of, IDA PMID:19253336; IDA PMID:24596149; IDA PMID:25443296; IBA; 2 more
- Ift56 (intraflagellar transport 56): part of, IDA PMID:24596149; IBA; IEA; ISO
- Ift57 (intraflagellar transport 57): part of, IDA (part of retina) PMID:12821668; IDA (part of metanephros) PMID:12821668; IDA (part of testis) PMID:12821668; IDA PMID:19253336; 6 more
- Ift70a1 (intraflagellar transport 70A1): part of, IDA PMID:23810713; IBA; IEA
- Ift70a2 (intraflagellar transport 70A2): part of, IDA PMID:23810713; IBA; IEA; ISO
- Ift70b (intraflagellar transport 70B): part of, IDA PMID:23810713; IBA; IEA; ISO
- Ift74 (intraflagellar transport 74): part of, IDA PMID:19253336; IDA (part of gonadtroph) PMID:23810713; IDA PMID:24596149; IDA PMID:25443296; 3 more
- Ift80 (intraflagellar transport 80): part of, IDA PMID:19253336; IDA (part of gonadtroph) PMID:23810713; IDA PMID:24596149; IDA PMID:25443296; 3 more
- Ift81 (intraflagellar transport 81): part of, IDA PMID:19253336; IDA PMID:23055941; IDA (part of gonadtroph) PMID:23810713; IDA PMID:24596149; 4 more
- Ift88 (intraflagellar transport 88): part of, IDA (part of retina) PMID:12821668; IDA (part of metanephros) PMID:12821668; IDA (part of testis) PMID:12821668; IDA PMID:19253336; 5 more
- Rabl2 (RAB, member RAS oncogene family-like 2): part of, IDA (part of spermatid) PMID:23055941
- Ubxn10 (UBX domain protein 10): colocalizes with, ISS; IEA; ISO

Shown not to apply (1):
- Trim59 (tripartite motif-containing 59): part of, IBA
